presumptive embryonic/larval muscle system
Drosophila melanogaster, Alliance of Genome Resources curated wild-type expression

The sum of all the structures in the embryo that will develop into the embryonic/larval muscle system.

Identifier: FBbt:00005647
Parent terms: is a presumptive embryonic/larval system
Child terms with annotated genes: embryonic myoblast (51); somatic muscle primordium (447); embryonic visceral muscle cell (11)
Further genes annotated only to more specific terms: 476

Genes expressed here (4):
- Axud1 (AXIN1 up-regulated 1): (embryonic stage, RNA in situ) PMID:19084594
- gbb (glass bottom boat): (embryonic stage 16, RNA in situ) PMID:12873382; (embryonic stage 17, RNA in situ) PMID:12873382; 1 more
- rols (rolling pebbles): (embryonic stage 11, immunohistochemistry) PMID:11709189; (embryonic stage 13, RNA in situ) PMID:11709190; 8 more
- Ubx (Ultrabithorax): (embryonic stage 15, in situ reporter) PMID:1979031
